histone methyltransferase activity
Drosophila melanogaster, Gene Ontology annotations

Catalysis of the reaction: S-adenosyl-L-methionine + histone = S-adenosyl-L-homocysteine + methyl-histone. Histone methylation generally occurs on either an arginine or a lysine residue.

Identifier: GO:0042054
Synonyms: histone methylase activity; histone N-methyltransferase activity
Parent terms: is a protein methyltransferase activity; is a histone modifying activity
Child terms with annotated genes: histone H3 methyltransferase activity (23); histone H4 methyltransferase activity (7); histone H2A methyltransferase activity (2)
Aspect: molecular function
Evidence codes: IBA biological aspect of ancestor; IDA direct assay; IEA electronic annotation; IMP mutant phenotype; ISS sequence or structural similarity

Genes annotated directly (7):
- E(z) (Enhancer of zeste): enables, IMP PMID:12408863; IDA PMID:16055700; IDA PMID:18276122; IDA PMID:18693240; 1 more
- NSD (Nuclear receptor binding SET domain protein): enables, IEA; ISS
- Ntmt (N-terminal methyltransferase): enables, IDA PMID:22053083
- ash1 (absent, small, or homeotic discs 1): enables, IDA PMID:29158494; IEA
- Art4 (Arginine methyltransferase 4): enables, IDA PMID:14705965; IDA PMID:14976192
- Su(var)3-9 (Suppressor of variegation 3-9): enables, IDA PMID:11571273; IEA
- Art1 (Arginine methyltransferase 1): enables, IDA PMID:14705965; IBA

Genes annotated directly: enables, IEA (6):
- CG4565 (uncharacterized protein)
- egg (eggless)
- G9a (G9a)
- gpp (grappa)
- Set2 (SET domain containing 2)
- Set8 (SET domain containing 8)

Genes annotated directly: enables, IBA (8):
- Art2 (Arginine methyltransferase 2)
- Art3 (Arginine methyltransferase 3)
- Art6 (Arginine methyltransferase 6)
- Art7 (Arginine methyltransferase 7)
- Art8 (Arginine methyltransferase 8)
- Art9 (Arginine methyltransferase 9)
- CG32152 (uncharacterized protein)
- Smyd3 (SET and MYND domain containing, class 3)

Shown not to apply (1):
- upSET (upSET): enables, IDA PMID:23177352

Further genes annotated to more specific terms (16):
Hmt4-20 HemK2 CG10909 Smyd4-2 CG33230 Lpt CG5013 Smyd4-4 Set1 trx Fib Smyd4-1 Smyd4-3 ham trr Smyd5
